PMC9859931-mmc5.xlsx-MSC PP pred-perturbagens-Targets MSC
Homo sapiens, Enrichr library Rummagene transcription factors

Study: PMC9859931
Set type: gene sets mined from supplementary tables of open-access papers
Resource: https://rummagene.com/

Genes (41):
- F2 (coagulation factor II, thrombin)
- PDGFC (platelet derived growth factor C)
- FGF2 (fibroblast growth factor 2)
- TGFA (transforming growth factor alpha)
- HGF (hepatocyte growth factor)
- BMP2 (bone morphogenetic protein 2)
- IL4 (interleukin 4)
- HRH1 (histamine receptor H1)
- CCR2 (C-C motif chemokine receptor 2)
- FGF1 (fibroblast growth factor 1)
- TGFB1 (transforming growth factor beta 1)
- ANXA1 (annexin A1)
- TGFB2 (transforming growth factor beta 2)
- IL10 (interleukin 10)
- VTN (vitronectin)
- GSK3B (glycogen synthase kinase 3 beta)
- HBEGF (heparin binding EGF like growth factor)
- CAMP (cathelicidin antimicrobial peptide)
- KDR (kinase insert domain receptor)
- HDAC1 (histone deacetylase 1)
- PTGDR2 (prostaglandin D2 receptor 2)
- VEGFA (vascular endothelial growth factor A)
- TGFBR1 (transforming growth factor beta receptor 1)
- IL6 (interleukin 6)
- COL4A1 (collagen type IV alpha 1 chain)
- IL1B (interleukin 1 beta)
- CCL2 (C-C motif chemokine ligand 2)
- BTC (betacellulin)
- TNF (tumor necrosis factor)
- INHBA (inhibin subunit beta A)
- TGFBR2 (transforming growth factor beta receptor 2)
- INS (insulin)
- CCR5 (C-C motif chemokine receptor 5)
- EGFR (epidermal growth factor receptor)
- EGF (epidermal growth factor)
- TGFB3 (transforming growth factor beta 3)
- CXCR4 (C-X-C motif chemokine receptor 4)
- IGF1 (insulin like growth factor 1)
- FGB (fibrinogen beta chain)
- MMP2 (matrix metallopeptidase 2)
- CSF2 (colony stimulating factor 2)
